Organism: Rattus norvegicus
Source: Gene Ontology annotations
Aspect: biological process
Evidence codes: IEA electronic annotation; ISO sequence orthology

Genes annotated directly (2):
- Slc22a3 (solute carrier family 22 member 3): acts upstream of or within, ISO | involved in, IEA
- Slc6a2 (solute carrier family 6 member 2): involved in, IEA

Further genes annotated to more specific terms (10):
Mapk15, Slc6a3, Slc29a4, Slc22a2, Slc18a2, Slc22a1, Smpd3, Park7, Slc18a1, Prkn

GO term: catecholamine uptake
The directed movement of catecholamine into a cell.
Identifier: GO:0090493
Parent terms: is a organic hydroxy compound transport; is a nitrogen compound transport
Child terms with annotated genes: norepinephrine uptake (8); dopamine uptake (12)
